Organism: Gallus gallus
Source: Gene Ontology annotations
Aspect: biological process
Evidence codes: IBA biological aspect of ancestor; IEA electronic annotation

Genes annotated directly (3):
- AGXT (alanine-glyoxylate aminotransferase): involved in, IEA
- CBS (cystathionine beta-synthase): involved in, IEA
- CDO1 (cysteine dioxygenase type 1): involved in, IBA; IEA

GO term: L-cysteine catabolic process
The chemical reactions and pathways resulting in the breakdown of L-cysteine.
Identifier: GO:0019448
Synonyms: L-cysteine breakdown; L-cysteine catabolism; L-cysteine degradation
Parent terms: is a sulfur amino acid catabolic process; is a amino acid catabolic process; is a proteinogenic amino acid catabolic process
